microRNA set: Pitx3
Species: Mus musculus
Database: miEAA, TransmiR Transcription factors precursor

microRNAs (1):
mmu-mir-133b
